Gene set: PMC2996902__F1
Species: Homo sapiens
Database: Harmonizome dataset PFOCR Pathway Figure Associations 2024
Description: CoQ10 biosynthesis pathway (Pathway Figure Optical Character Recognition, )
Study: PMC2996902
Link: https://pfocr.wikipathways.org/figures/PMC2996902__F1.html
Set type: pathway
Association: protein-pathway associations extracted from figures in published literature
Measurement: association by literature curation

Genes (7):
- COQ2 (coenzyme Q2, polyprenyltransferase)
- COQ3 (coenzyme Q3, methyltransferase)
- COQ5 (coenzyme Q5, methyltransferase)
- COQ6 (coenzyme Q6, monooxygenase)
- COQ7 (coenzyme Q7, hydroxylase)
- PDSS1 (decaprenyl diphosphate synthase subunit 1)
- PDSS2 (decaprenyl diphosphate synthase subunit 2)
